# mitral valve prolapse

Organism: Homo sapiens
Source: Alliance of Genome Resources disease annotations
Evidence codes: IAGP association of genotype and phenotype; IEA electronic annotation; IEP expression pattern

A mitral valve disease where one or both of the cusps of the mitral valve bulge or collapse backward in the left atrium during systole.

Associated genes (10):
- ACE (angiotensin I converting enzyme): implicated, IAGP PMID:17379330
- AGT (angiotensinogen): implicated, IAGP PMID:17379330
- DCHS1 (dachsous cadherin-related 1): implicated, IAGP | implicated via orthology, IEA based on Dchs1 (Mmu)
- DES (desmin): marker, IEP PMID:27464577
- DZIP1 (DAZ interacting zinc finger protein 1): implicated, IAGP | implicated via orthology, IEA based on Dzip1 (Mmu)
- FBN1 (fibrillin 1): implicated, IAGP PMID:12918850
- FLNA (filamin A): implicated, IAGP PMID:24243761
- HLA-B (major histocompatibility complex, class I, B): implicated, IAGP PMID:8894996
- PLAU (plasminogen activator, urokinase): implicated, IAGP PMID:15262029
- TSHR (thyroid stimulating hormone receptor): implicated, IAGP PMID:10199795

Further genes annotated to more specific terms (1):
- SH3PXD2B (SH3 and PX domains 2B)

Identifier: DOID:988
Synonyms: Barlow's syndrome; Barlow syndrome; click murmur syndrome; click-murmur syndromes; floppy mitral valve; floppy mitral valves
Parent terms: is a mitral valve disease; is a Heart Valve Prolapse
Child terms with annotated genes: X-linked cardiac valvular dysplasia (1); Frank-Ter Haar syndrome (1)
